# PMC6547541-13059 2019 1713 MOESM2 ESM.xlsx-PageRank DN-Unnamed 78

Organism: Homo sapiens
Source: Enrichr library Rummagene signatures
Set type: gene sets mined from supplementary tables of open-access papers
Resource: https://rummagene.com/

Labelled down (34):
- PATZ1 (POZ/BTB and AT hook containing zinc finger 1)
- ZNF775 (zinc finger protein 775)
- NACC1 (nucleus accumbens associated 1)
- KAT5 (lysine acetyltransferase 5)
- RBM14 (RNA binding motif protein 14)
- TCF3 (transcription factor 3)
- TFPT (TCF3 fusion partner)
- TRIM24 (tripartite motif containing 24)
- SMARCA2 (SWI/SNF related BAF chromatin remodeling complex subunit ATPase 2)
- TNFRSF1B (TNF receptor superfamily member 1B)
- PCK1 (phosphoenolpyruvate carboxykinase 1)
- SALL2 (spalt like transcription factor 2)
- BUD23 (BUD23 rRNA methyltransferase and ribosome maturation factor)
- PROX1 (prospero homeobox 1)
- SIX3 (SIX homeobox 3)
- SFPQ (splicing factor proline and glutamine rich)
- SMAD1 (SMAD family member 1)
- TAF15 (TATA-box binding protein associated factor 15)
- RGS2 (regulator of G protein signaling 2)
- SMARCB1 (SWI/SNF related BAF chromatin remodeling complex subunit B1)
- TARBP2 (TARBP2 subunit of RISC loading complex)
- TRIM62 (tripartite motif containing 62)
- RAF1 (Raf-1 proto-oncogene, serine/threonine kinase)
- TFE3 (transcription factor binding to IGHM enhancer 3)
- RBM14-RBM4 (RBM14-RBM4 readthrough)
- STAT1 (signal transducer and activator of transcription 1)
- SATB1 (SATB homeobox 1)
- TAF11 (TATA-box binding protein associated factor 11)
- LMNA (lamin A/C)
- MAML1 (mastermind like transcriptional coactivator 1)
- RBPJ (recombination signal binding protein for immunoglobulin kappa J region)
- TSPAN8 (tetraspanin 8)
- THRAP3 (thyroid hormone receptor associated protein 3)
- TNIP2 (TNFAIP3 interacting protein 2)

Study: PMC6547541
